# RUN

Organism: Homo sapiens
Source: Harmonizome dataset InterPro Predicted Protein Domain Annotations
Set type: protein domain
Association: protein-protein domain associations by sequence similarity to domain signatures
Measurement: association by computational motif search

Genes (19):
RUFY1 PLEKHM1 RUFY2 DENND5A RUNDC1 RUSC1 PLEKHM2 SGSM1 SGSM3 FYCO1 SNX29 RUNDC3A SGSM2 DENND5B RUBCN RUFY4 RUSC2 RUNDC3B RUFY3

Link: https://www.ebi.ac.uk/interpro/entry/IPR004012
